KDM5B (lysine demethylase 5B)
Homo sapiens, ChEA3 tissue library, hematopoietic

Content: genes co-expressed with the factor in samples of this tissue

Co-expressed genes (300):
CDY7P TSSK4 RPL15P18 ZC4H2 IL12RB2 AC004980.10 RP11-90O23.1 GPR161 FAM219B AOC3 HTR5A AC108059.2 GID4 PMM2 DEPDC5 TRIT1 BTF3P12 TRAF3IP3 COG8 BBS4 INPP5B ATP6V1G1P4 MTCO1P17 MFAP3L GOLGA1
SLC25A44 FNDC8 EPG5 RP11-360D2.2 RP6-191P20.3 PTCHD3P1 C5orf58 EIF2D OR7E38P PDCL3P4 TDRKH CEP170 RASL10A RP11-288H12.3 ELK2BP MIEF1 RPS15AP5 DOCK3 TNPO1P1 PSME3IP1 LDHAP2 ZNF517 PSMC1P9 CTC-412M14.5 SVOPL
RP11-739N20.3 H2AZP1 CNKSR1 ABL1 YOD1 MED14 B4GALT6 RPL12P29 ACD STX6 RP11-249L12.1 SUSD3 CRYBG2 PITPNB NID2 AL355480.4 RP11-894J14.5 FAM3D KIZ RABGEF1 RP11-767L7.1 BMS1P7 MTR RP3-348I23.3 PSMC1P4
DGKE WDR89 COQ9 ACY1 MTCO1P24 HMGN2P8 PRAMEF14 RP11-312B8.2 RP11-572F4.1 RP11-2J18.1 SRP72P2 RAB6C-AS1 GEMIN8P4 MSMP RHOQP3 VN1R84P RP11-106J23.1 RGPD1 CMTM3 CYP4A11 FAM90A25P AC144530.1 RP11-4K3__A.3 RNF24 PARP4P1
PDRG1 ERMP1 SVIL2P PPWD1 SBF2 AC011933.2 TUT4 CTD-2583A14.11 AL078584.1 GS1-542M4.3 DDX6 SRRD BTF3P8 SAC3D1 MGA RP11-75L1.2 RP11-712B9.6 SUFU EMSY AC087350.1 DPRX RP11-234A1.1 ATP8A2P2 GET1 RIC1
PCF11 PKD2 CEBPG RP11-529K1.3 ENO2 ITPR1 XRCC6P3 RP11-162P23.2 NRL BNIP3P39 CUEDC2 RPS15A PDZD11 TMEM221 DDX3X SETP20 RP11-386I14.3 HIF1A VN1R35P CLPSL2 RP11-158C21.3 IFT52 ATP2C1 JADE3 APPBP2
EIF3LP1 CCDC179 SNAPC5P1 LRR1 OR52H2P ZCCHC4 GPSM1 RP1-283E3.4 DLG3 RP1-172N19.3 RPL12P2 MYOT BAZ1B RBM26 PHF21A SYT10 RP11-481E4.1 RBM39 CBX5P1 AMBRA1 RP11-80H18.3 EIF2S2P3 DUTP2 TMEM71 GABPB1
RGPD6 ATP8B4 ARSB SF3A3 PRXL2A CTC-394G3.2 OR2A1 GAPDHP42 MBD5 TTC9B MYT1 CGA HADHA RP5-1047A19.6 CMAHP RP11-680G24.4 RP11-468E2.1 ATP8A1 PAGR1 TMEM168 YWHAEP3 HBP1 CD79B VN1R88P EIF3D
RGPD5 FRG1CP CNNM1 IGKV2-23 SLC37A3 SLC5A1 RP1-179N16.3 RP11-1006G14.3 PJVK RP11-188C12.2 SETD1A OR7E12P PRAMEF1 RMND1 HMGXB4 RP11-411B10.8 THAP1 USP24 HNRNPA1P28 UBE2V1P8 RP5-1022E24.6 TANK LLNLF-187D8.1 RCOR3 CDH12P2
ANKRD13B CHD8 RP11-375N15.1 RP11-71C5.2 OR7E66P NCOA7 PHAX SCAF4 PPP1R11 TPT1P6 CDS2 MTCYBP14 RP6-127F18.2 RP11-631M21.7 EPB41L5 POU5F1P4 ATP5F1AP8 TUBGCP2 TPP2 RP11-686D22.2 HOXB3 XXBAC-BPG170G13.31 RNF144A PDCD1LG2 PHKA1
GPR55 RP11-1012A1.4 KAT6A RP3-453I5.2 NFATC3 GID8 ADRA1A RASA4 SEPTIN6 AC004985.12 OR13G1 BMS1P16 PCNT TCP1 GOLGA8H CTC-287O8.1 MYH11 GTF2IP12 VPS52 OSGEP C1QTNF2 TGIF2-RAB5IF RP11-488L18.4 ST13P18 TASOR
TMEM220 RP11-268I9.1 RP11-364P2.2 ITPRID2 RNF10 NSFP1 PHIP RNFT2 MACF1 IFIH1 SPTBN1 SERPINB6 LUZP1 VSIG10 MBNL2 RSRC2 NDST4 CCNT1 MALRD1 GTF2I TXNRD3 AFF4 DDX17 ST13 CCDC62
